PSMD5 (Homo sapiens): relations recorded in curated interaction databases

PSMD5 interacts with ABRAXAS2 (IntAct) [PMID 19214193]; ADRM1 (IntAct/BioGRID) [PMID 19490896, 28514442, 33961781]; AGR2 (BioGRID) [PMID 30575818]; AHR (BioGRID) [PMID 17392787]; ANG (IntAct) [PMID 28777577]; APP (BioGRID) [PMID 21832049]; AR (BioGRID) [PMID 35785414]; ATF2 (BIND) [PMID 15546613]; BABAM1 (IntAct) [PMID 19214193]; BAG1 (BioGRID) [PMID 26344197, 33961781]; BAG3 (BioGRID) [PMID 23824909]; BTBD1 (IntAct/BioGRID) [PMID 32296183]; BTBD2 (IntAct/BioGRID) [PMID 32296183]; CASTOR1 (IntAct/BioGRID) [PMID 32296183]; CCDC92 (BioGRID) [PMID 33961781]; CCND2 (BioGRID) [PMID 27371349]; COPS2 (IntAct/BioGRID) [PMID 19214193, 19535905]; COPS3 (IntAct) [PMID 19214193]; COPS4 (IntAct) [PMID 19214193]; COPS5 (IntAct) [PMID 19214193]; COPS6 (IntAct) [PMID 19214193]; COPS7A (IntAct) [PMID 19214193]; COPS8 (IntAct) [PMID 19214193]; CUL4A (BioGRID) [PMID 32235678]; DDB1 (IntAct) [PMID 19214193].
PSMD5 interacts with DIS3L2 (BioGRID) [PMID 26344197]; DYRK1A (BioGRID) [PMID 31024071]; E2F1 (BIND) [PMID 11799067]; E2F4 (BIND) [PMID 11799067, 15525513, 15782160]; EDEM3 (BioGRID) [PMID 28366632]; ELAVL1 (BioGRID) [PMID 19322201]; ESR1 (BioGRID) [PMID 23403292]; ESR2 (BioGRID) [PMID 29509190]; FAM24B (BioGRID) [PMID 33961781]; FH (BioGRID) [PMID 26344197]; FN1 (BioGRID) [PMID 19738201]; FRK (BioGRID) [PMID 36736316]; GBF1 (BioGRID) [PMID 31519766]; GCSH (BioGRID) [PMID 26344197]; GMPS (BioGRID) [PMID 22863883]; HRAS (BioGRID) [PMID 30442766]; HUWE1 (IntAct) [PMID 19214193]; ID1 (IntAct/BioGRID) [PMID 26496610]; JUN (BIND) [PMID 15546613]; KIF18A (IntAct/BioGRID) [PMID 26496610]; KIFAP3 (IntAct/BioGRID) [PMID 26496610]; KRAS (BioGRID) [PMID 30442766]; LAMB1 (BioGRID) [PMID 26344197]; LAMC1 (BioGRID) [PMID 26344197]; LCOR (IntAct) [PMID 35914814].
PSMD5 interacts with LMNA (BioGRID) [PMID 32344865]; LNX2 (IntAct/BioGRID) [PMID 27107012]; LRRK2 (IntAct) [PMID 24725412]; MACF1 (BioGRID) [PMID 22939629]; MAX (BIND) [PMID 12808131]; MCM3 (BioGRID) [PMID 26344197]; MECP2 (BIND) [PMID 14633992]; MYC (BIND/BioGRID) [PMID 12808131, 29467282]; NCOR1 (BIND) [PMID 15729358]; NCOR2 (BIND) [PMID 15729358]; NDUFV1 (IntAct) [PMID 32814053]; NRAS (BioGRID) [PMID 30442766]; NUDCD1 (IntAct) [PMID 29021621]; P4HA1 (BioGRID) [PMID 26344197]; PAAF1 (IntAct/BioGRID) [PMID 19214193, 26344197, 33961781]; PARD6B (IntAct/BioGRID) [PMID 26496610]; PARP1 (BioGRID) [PMID 35013556]; PCDH7 (IntAct/BioGRID) [PMID 26496610]; PFKL (BioGRID) [PMID 26344197]; PFKM (BioGRID) [PMID 26344197]; PIAS2 (BIND) [PMID 15580267]; PMS2 (BioGRID) [PMID 17148452]; PNP (BioGRID) [PMID 22863883]; POLR2A (BIND) [PMID 15899964]; PPME1 (BioGRID) [PMID 22863883].
PSMD5 interacts with PRKN (BioGRID) [PMID 23503661]; PRNP (BioGRID) [PMID 36543142]; PSMA1 (BioGRID) [PMID 22939629, 26344197, 35831314]; PSMA2 (BioGRID) [PMID 22939629, 26344197, 35831314]; PSMA3 (BioGRID) [PMID 26344197, 35831314]; PSMA4 (BioGRID) [PMID 22939629, 26344197, 35831314]; PSMA5 (BioGRID) [PMID 26344197, 35831314]; PSMA6 (BioGRID) [PMID 22939629, 26344197, 35831314]; PSMA7 (IntAct/BioGRID) [PMID 19214193, 22939629, 26344197, 35831314]; PSMB1 (BioGRID) [PMID 22939629, 26344197, 35831314]; PSMB10 (BioGRID) [PMID 26344197]; PSMB2 (BioGRID) [PMID 22939629, 26344197, 35831314]; PSMB3 (BioGRID) [PMID 26344197, 35831314]; PSMB4 (BioGRID) [PMID 22939629, 26344197, 35831314]; PSMB5 (BioGRID) [PMID 22939629, 26344197, 35831314]; PSMB6 (BioGRID) [PMID 26344197, 35831314]; PSMB7 (BioGRID) [PMID 26344197, 35831314]; PSMB8 (BioGRID) [PMID 26344197]; PSMB9 (BioGRID) [PMID 26344197]; PSMC1 (IntAct/BioGRID/HPRD) [PMID 10625621, 19214193, 19490896, 22939629, 25416956, 26344197 and 7 more]; PSMC2 (IntAct/BioGRID/HPRD) [PMID 10625621, 16189514, 19214193, 19412159, 19490896, 21516116 and 12 more]; PSMC3 (IntAct/BioGRID) [PMID 19214193, 19490896, 26344197, 28514442, 33961781, 35831314]; PSMC4 (IntAct/BioGRID) [PMID 19214193, 19490896, 26344197, 28514442, 33961781, 35831314]; PSMC5 (IntAct/BioGRID) [PMID 19214193, 19490896, 26344197, 28514442, 33961781, 35831314]; PSMC6 (IntAct/BioGRID) [PMID 19490896, 26344197, 28514442, 33961781, 35831314].
PSMD5 interacts with PSMD1 (IntAct/BioGRID) [PMID 19214193, 19490896, 19589775, 22939629, 28514442, 33961781 and 1 more]; PSMD10 (IntAct/BioGRID) [PMID 19214193, 28514442, 33961781, 35831314]; PSMD11 (IntAct/BioGRID) [PMID 19214193, 26344197, 28514442, 33961781, 35831314]; PSMD12 (IntAct/BioGRID) [PMID 19214193, 19490896, 26344197, 28514442, 33961781, 35831314]; PSMD13 (IntAct/BioGRID) [PMID 19490896, 22939629, 28514442, 33961781, 35831314]; PSMD14 (IntAct/BioGRID) [PMID 19214193, 19490896, 26344197, 28539385, 30745168, 33961781 and 1 more]; PSMD2 (IntAct/BioGRID/HPRD) [PMID 10625621, 19214193, 19490896, 22939629, 26344197, 28514442 and 2 more]; PSMD3 (IntAct/BioGRID) [PMID 19214193, 19490896, 26344197, 28514442, 33961781, 35831314]; PSMD4 (IntAct/BioGRID) [PMID 19490896, 22921402, 28514442, 33961781, 35831314]; PSMD6 (IntAct/BioGRID) [PMID 19214193, 19490896, 26344197, 28514442, 33961781, 35831314]; PSMD7 (IntAct/BioGRID) [PMID 19214193, 19490896, 22939629, 26344197, 28514442, 33961781 and 1 more]; PSMD8 (IntAct/BioGRID) [PMID 19490896, 26344197, 28514442, 33961781, 35831314]; PSMD9 (BioGRID) [PMID 26344197, 35831314]; PSME1 (BioGRID) [PMID 35831314]; PSME2 (BioGRID) [PMID 35831314]; RAD23A (BioGRID) [PMID 19013454]; RBL2 (BIND) [PMID 15525513]; RIGI (BioGRID) [PMID 32513696]; RITA1 (BioGRID) [PMID 35701858]; RNASEH2B (IntAct/BioGRID) [PMID 26496610]; RNF11 (BioGRID) [PMID 23751493]; RNF20 (IntAct) [PMID 19214193]; RPN2 (BioGRID) [PMID 36168628]; SNCA (BioGRID) [PMID 36634849]; SON (BioGRID) [PMID 35831314].
PSMD5 interacts with TAF1 (BIND) [PMID 12808131, 15899964]; TBCD (BioGRID) [PMID 26344197]; TFCP2 (IntAct/BioGRID) [PMID 25416956]; TP53 (IntAct) [PMID 22653443]; TPM2 (BioGRID) [PMID 26344197]; TRIM28 (BioGRID) [PMID 29955894]; TRIM67 (BioGRID) [PMID 36215168]; UBB (IntAct) [PMID 19490896]; UBC (BioGRID) [PMID 8576261, 28190767, 33141564]; UBE3A (BioGRID) [PMID 29426014]; UCHL5 (BioGRID) [PMID 33961781, 34761751]; UHRF2 (BioGRID) [PMID 27114453]; USP14 (BioGRID) [PMID 30425250, 31901637]; USP47 (BioGRID) [PMID 26344197]; USP9Y (IntAct) [PMID 19214193]; VIRMA (BioGRID) [PMID 29507755]; WFS1 (IntAct) [PMID 32814053]; ZMYND8 (IntAct/BioGRID) [PMID 26496610]; ZRANB1 (BioGRID) [PMID 35944360].
PSMD5 is in a complex with PSMA1 (CORUM) [PMID 11676531]; PSMA2 (CORUM) [PMID 11676531]; PSMA3 (CORUM) [PMID 11676531]; PSMA4 (CORUM) [PMID 11676531]; PSMA5 (CORUM) [PMID 11676531]; PSMA6 (CORUM) [PMID 11676531]; PSMA7 (CORUM) [PMID 11676531]; PSMB1 (CORUM) [PMID 11676531]; PSMB2 (CORUM) [PMID 11676531]; PSMB3 (CORUM) [PMID 11676531]; PSMB4 (CORUM) [PMID 11676531]; PSMB5 (CORUM) [PMID 11676531]; PSMB6 (CORUM) [PMID 11676531]; PSMB7 (CORUM) [PMID 11676531]; PSMC1 (CORUM) [PMID 9148964, 11676531]; PSMC2 (CORUM) [PMID 9148964, 11676531]; PSMC3 (CORUM) [PMID 9148964, 11676531]; PSMC4 (CORUM) [PMID 9148964, 11676531]; PSMC5 (CORUM) [PMID 9148964, 11676531]; PSMC6 (CORUM) [PMID 9148964, 11676531]; PSMD1 (CORUM) [PMID 9148964, 11676531]; PSMD10 (CORUM) [PMID 9148964, 11676531]; PSMD11 (CORUM) [PMID 9148964, 11676531]; PSMD12 (CORUM) [PMID 9148964, 11676531]; PSMD13 (CORUM) [PMID 9148964, 11676531].
PSMD5 is in a complex with PSMD14 (CORUM) [PMID 9148964, 11676531]; PSMD2 (CORUM) [PMID 9148964, 11676531]; PSMD3 (CORUM) [PMID 9148964, 11676531]; PSMD4 (CORUM) [PMID 9148964, 11676531]; PSMD6 (CORUM) [PMID 9148964, 11676531]; PSMD7 (CORUM) [PMID 9148964, 11676531]; PSMD8 (CORUM) [PMID 9148964, 11676531]; PSMD9 (CORUM) [PMID 9148964, 11676531]; PSME1 (CORUM) [PMID 11676531]; PSME2 (CORUM) [PMID 11676531].